GARP complex binding
Gallus gallus, Gene Ontology annotations

Binding to a GARP complex.

Identifier: GO:0062069
Parent terms: is a protein-containing complex binding
Aspect: molecular function
Evidence codes: IEA electronic annotation

Genes annotated directly (1):
- UHRF1BP1L (UHRF1 binding protein 1 like): enables, IEA
